Organism: Homo sapiens
Source: Harmonizome dataset GO Biological Process Annotations
Set type: biological process
Association: gene-biological process associations from curated gene annotations
Measurement: association by literature curation

Genes (21):
PLN, PIK3CG, ATP2A2, ATP1A2, AGTR2, ADORA1, ADRA1D, PDE4D, SPTBN4, FKBP1B, JAK2, ATP1A1, IL2, PDE5A, SRI, UTS2, SPX, GRK2, TAC1, ADRA1A, NPFF

Gene list: negative regulation of heart contraction
Any process that stops, prevents, or reduces the frequency, rate or extent of heart contraction. (Gene Ontology, GO_0045822)
Link: http://amigo.geneontology.org/amigo/term/GO:0045822
